# vascular skin disease

Organism: Homo sapiens
Source: Harmonizome dataset DISEASES Experimental Gene-Disease Association Evidence Scores
Set type: disease
Association: gene-disease associations by integrating evidence from experimental studies
Measurement: genetic association by data aggregation from genome-wide association and other genetic association studies

Genes (17):
BLK ITPKC HLA-DOB FCGR2A MIA CENPU CD40 TECRL MED30 NAALADL2 DAB1 PELI1 ZFHX3 IGHV2-70 BTBD1 MRPS22 PPM1L
